# U5 snRNP

Organism: Candidozyma auris
Source: Gene Ontology annotations
Aspect: cellular component
Evidence codes: IEA electronic annotation

A ribonucleoprotein complex that contains small nuclear RNA U5, a heptameric ring of Sm proteins, as well as several proteins that are unique to the U5 snRNP, most of which remain associated with the U5 snRNA both while the U5 snRNP is free or assembled into a series of spliceosomal complexes.

Genes annotated directly: part of, IEA (7):
B9J08_005449, B9J08_000570, B9J08_004077, B9J08_001026, B9J08_005486, B9J08_002609, B9J08_001671

Identifier: GO:0005682
Synonyms: snRNP U5
Parent terms: is a spliceosomal snRNP complex
